Organism: Gallus gallus
Source: miRDB v6.0
Method: targets predicted by MirTarget, scored from 50 to 100; a score above 80 is most likely real

Predicted targets, score 80 to 90 (35):
APBA1 NFIB NUP50 IRF8 SLC4A7 CDADC1 SLC17A5 PRKCZ SDC1 RPIA VAPA ARFGEF2 MSRA PDXK NUDT4 DACH2 TMEM74 ZFC3H1 SNCAIP SEPHS1 CCNL2 RNF11 MKL2 KAT6A TMEM47
ELOVL3 MLIP LIN28B CLDN11 KLF13 PPP2R3C CYB5B ADCK2 GGA3 TMEM185B

Predicted targets, score 90 to 100 (16):
- AFF4 (AF4/FMR2 family member 4)
- ARHGDIA (Rho GDP dissociation inhibitor alpha)
- COBLL1 (cordon-bleu WH2 repeat protein like 1)
- FBXW2 (F-box and WD repeat domain containing 2)
- KLHDC10 (kelch domain containing 10)
- KLHL17 (kelch like family member 17)
- LUC7L2 (LUC7 like 2, pre-mRNA splicing factor)
- MAEA (macrophage erythroblast attacher, E3 ubiquitin ligase)
- MTMR2 (myotubularin related protein 2)
- NFATC3 (nuclear factor of activated T-cells 3)
- PER2 (period circadian clock 2)
- PTBP1 (polypyrimidine tract binding protein 1)
- RNF151 (ring finger protein 151)
- RNPEPL1 (arginyl aminopeptidase like 1)
- RWDD4 (RWD domain containing 4)
- SAR1B (secretion associated Ras related GTPase 1B)

Transcript models since retired from RefSeq, score 80 or more (35):
XM_015276805, XM_015297751, XM_001235109, XM_424926, XM_015281735, XM_015279385, XM_004945071, XM_004940862, XM_015279379, XM_414946, XM_004945358, XM_004936508, XM_015276808, XM_015296239, XM_004938345, XM_414415, XM_015285182, XM_004947726, XM_015294274, XM_015280079, XM_015276802, XM_015276804, XM_015281736, XM_015294063, XM_004935891,
XM_015276807, XM_015280325, XM_415100, XM_015294275, XM_015285181, XM_015280082, XM_015294033, XM_015285180, XM_015280081, XM_015280077

microRNA: gga-miR-456-5p
